Adipose-L1-Adipocyte
Homo sapiens, Enrichr library Azimuth 2023

Set type: marker genes of a cell type
Resource: https://azimuth.hubmapconsortium.org/

Genes (9):
ACACB, ADIPOQ, GHR, PCDH9, PDE3B, PLIN1, SORBS1, TRHDE, WDPCP
